Set: col1a2
Organism: Homo sapiens
Source: Harmonizome dataset GeneRIF Biological Term Annotations
Set type: biological term
Association: gene-biological term associations from literature-supported statements describing functions of genes
Measurement: association by literature curation
collagen, type I, alpha 2. This gene encodes the pro-alpha2 chain of type I collagen whose triple helix comprises two alpha1 chains and one alpha2 chain. Type I is a fibril-forming collagen found in most connective tissues and is abundant in bone, cornea, dermis and tendon. Mutations in this gene are associated with osteogenesis imperfecta types I-IV, Ehlers-Danlos syndrome type VIIB, recessive Ehlers-Danlos syndrome Classical type, idiopathic osteoporosis, and atypical Marfan syndrome. Symptoms associated with mutations in this gene, however, tend to be less severe than mutations in the gene for the alpha1 chain of type I collagen (COL1A1) reflecting the different role of alpha2 chains in matrix integrity. Three transcripts, resulting from the use of alternate polyadenylation signals, have been identified for this gene. [provided by R. Dalgleish, Feb 2008] (NCBI Entrez Gene Database, 1278)

Genes (30):
CCN2, CIITA, COL1A1, COL1A2, COL2A1, DDIT4L, EP300, FLI1, FN1, HDAC1, HSPB6, LGALS1, MT1G, NPM2, P3H1, PAX9, PPARG, RFX5, SIN3B, SIRT1, SKI, SMAD3, SMAD4, SMAD7, TBX2,
TGFB1, THBS1, TNF, TNFRSF10D, UCHL1
